GOBP_NEGATIVE_REGULATION_OF_LEUKOCYTE_CHEMOTAXIS
Homo sapiens, MSigDB 2026.2.Hs, GO biological process

negative regulation of leukocyte chemotaxis

Exact source: GO:0002689

Members (20):
C5, C5AR2, CCL2, CCN3, DDT, DPP4, DUSP1, GREM1, KLRC4-KLRK1, KLRK1, MICOS10-NBL1, MIF, MIR223, NBL1, PADI2, RIN3, SLAMF8, SLIT2, STAP1, TNFAIP6
